Cell type: Regulatory T (Treg) cell, Skin, Cutaneous Squamous Cell Carcinoma
Species: Homo sapiens
Database: CellMarker 2.0
Papers: Decreased cytotoxic T cells and TCR clonality in organ transplant recipients with squamous cell carcinoma. NPJ precision oncology 2020 (PMID 32550269)
Tissue: Skin
Condition: Cutaneous Squamous Cell Carcinoma

Marker genes (4):
- FOXP3 (forkhead box P3): experiment (PMID 32550269)
- STAT3 (signal transducer and activator of transcription 3): experiment (PMID 32550269)
- TNFRSF4 (TNF receptor superfamily member 4): experiment (PMID 32550269)
- TNFRSF9 (TNF receptor superfamily member 9): experiment (PMID 32550269)
